# Congenital Hypoplasia Of Thymus

Organism: Homo sapiens
Source: Enrichr library GeDiPNet 2023
Set type: genes associated with a disease
Resource: http://gedipnet.bicnirrh.res.in/

Genes (28):
AK2, SKIC2, DCLRE1C, WAS, JMJD1C, RORC, SKIC3, ATM, RAG2, TBX1, NEK9, GP1BB, POLR1C, HIRA, TTC7A, TP63, COMT, RAG1, RREB1, WIPF1, ARVCF, G6PC3, UFD1, SEC24C, TCOF1,
POLR1D, IL2RG, PEX5
